# WAY-311712

Organism: Homo sapiens
Source: Probes & Drugs

Targets (4):
- ALDH1A1 (aldehyde dehydrogenase 1 family member A1): biochemical pActivity 4.4
- HPGD (15-hydroxyprostaglandin dehydrogenase): biochemical pActivity 4.85
- IMPA1 (inositol monophosphatase 1): biochemical pActivity 5.5
- MAPK1 (mitogen-activated protein kinase 1): biochemical pActivity 4.5
